# enzyme-substrate adaptor activity (GO:0140767)

Organism: Homo sapiens
Source: miEAA, GO Annotations indirect mature

microRNAs (120):
hsa-miR-4778-5p, hsa-miR-3658, hsa-miR-519d-3p, hsa-miR-3664-3p, hsa-miR-1278, hsa-miR-3170, hsa-miR-301a-5p, hsa-miR-5193, hsa-miR-1250-3p, hsa-miR-5197-3p, hsa-miR-4432, hsa-miR-3191-5p, hsa-miR-4428, hsa-miR-6881-3p, hsa-miR-130b-3p, hsa-miR-3686, hsa-miR-3622b-5p, hsa-miR-298, hsa-miR-150-5p, hsa-miR-183-3p, hsa-miR-548t-5p, hsa-miR-1252-5p, hsa-miR-516b-5p, hsa-miR-3190-5p, hsa-miR-20a-5p,
hsa-miR-301b-5p, hsa-miR-1-3p, hsa-miR-627-3p, hsa-miR-5088-3p, hsa-miR-6734-3p, hsa-miR-3921, hsa-miR-193b-5p, hsa-miR-6832-3p, hsa-miR-670-3p, hsa-miR-106a-5p, hsa-miR-6824-3p, hsa-miR-1238-3p, hsa-miR-3155b, hsa-miR-4742-3p, hsa-miR-548e-5p, hsa-miR-4635, hsa-miR-507, hsa-miR-4287, hsa-miR-218-5p, hsa-miR-7161-5p, hsa-miR-326, hsa-miR-548u, hsa-miR-6844, hsa-miR-8054, hsa-miR-557,
hsa-miR-484, hsa-miR-4659a-3p, hsa-miR-758-3p, hsa-miR-3922-3p, hsa-miR-4480, hsa-miR-7155-5p, hsa-miR-4778-3p, hsa-miR-103a-3p, hsa-miR-526b-5p, hsa-miR-16-5p, hsa-miR-630, hsa-miR-330-5p, hsa-miR-4670-3p, hsa-miR-6780a-3p, hsa-miR-3126-3p, hsa-miR-4653-5p, hsa-miR-548s, hsa-miR-6875-3p, hsa-miR-1266-5p, hsa-miR-20b-5p, hsa-miR-17-5p, hsa-miR-526b-3p, hsa-miR-7111-3p, hsa-miR-6855-5p, hsa-miR-504-3p,
hsa-miR-382-3p, hsa-miR-3155a, hsa-miR-3926, hsa-miR-510-3p, hsa-miR-134-5p, hsa-miR-93-3p, hsa-miR-3973, hsa-miR-532-5p, hsa-miR-6808-3p, hsa-miR-6749-3p, hsa-miR-3680-3p, hsa-miR-4452, hsa-miR-1295b-3p, hsa-miR-4518, hsa-miR-153-5p, hsa-miR-122-5p, hsa-miR-3164, hsa-miR-129-5p, hsa-miR-211-5p, hsa-miR-6778-3p, hsa-miR-204-5p, hsa-miR-124-3p, hsa-miR-548k, hsa-miR-518c-5p, hsa-miR-6764-3p,
hsa-miR-4282, hsa-miR-106b-5p, hsa-miR-3176, hsa-miR-6820-3p, hsa-miR-4659b-3p, hsa-miR-3118, hsa-miR-186-3p, hsa-miR-4685-3p, hsa-miR-216b-5p, hsa-miR-146a-3p, hsa-miR-877-3p, hsa-miR-766-3p, hsa-miR-548az-5p, hsa-miR-450b-5p, hsa-miR-335-5p, hsa-miR-548av-5p, hsa-miR-19b-3p, hsa-miR-5571-5p, hsa-miR-93-5p, hsa-miR-4999-5p
